monoamine:proton antiporter activity
Schizosaccharomyces pombe, Gene Ontology annotations

Enables the transfer of a solute or solutes from one side of a membrane to the other according to the reaction: H+(out) + monoamine(in) = H+(in) + monoamine(out).

Identifier: GO:0015311
Synonyms: monoamine:hydrogen antiporter activity
Parent terms: is a monoamine transmembrane transporter activity; is a proton transmembrane transporter activity; is a antiporter activity
Aspect: molecular function
Evidence codes: IBA biological aspect of ancestor

Genes annotated directly (1):
- SPOM_SPCC18.02 (transporter): enables, IBA
